Polycystic Kidney, Autosomal Dominant
Homo sapiens, Enrichr library DisGeNET

Set type: genes associated with a disease
Resource: https://www.disgenet.org

Genes (159):
LIN7C, ACP1, FOSB, SSTR5, HMOX1, PCSK2, PKD3, MIR3619, EPO, PRKCSH, EDNRA, IL18, MIR133A2, FSD1, STAT5B, FGF7, GH1, PATJ, SERPINE1, RGS7, MAPK14, KIF3A, PRKD1, EXOC4, AREG,
SPAG11B, TSC2, EDNRB, PGD, SLC12A2, SEC63, TIMP1, UBD, CDHR5, LAMA5, CDK4, TNF, IGF1, NOS3, LAMC2, PGP, VEGFA, PCNA, ERBB2, STAT5A, ANO1, EDN1, RNF19A, ANGPT2, ERAL1,
PPARG, ANKS6, ERBB4, DKK3, P2RX7, KL, RAPGEF5, CD59, MIF-AS1, FBN1, APRT, MTOR, ID2, KRT17, MAPK1, AVPR2, ATF2, GANAB, HNF1B, PRRT2, AGT, PKD2, PAK4, SKI, GRAP2,
RPS19, ITGB4, GPNMB, ITGA8, JADE1, MIR223, ANO7L1, SMAD2, TGFB2, CFTR, HP, FGFR2, HSP90AA1, CBX4, WWTR1, CDH8, HBA2, CTSL, WASF1, TRPC6, PKD1, BRD4, ACE, APOE, CRK,
JUN, ADAM10, CLDN7, POSTN, JUND, GNA12, AGER, PAX2, JUNB, TYRP1, DNER, SPAG11A, SPARC, BICC1, HBA1, PKHD1, EXOC5, FOS, PDE1B, LCN2, ABCC6, PRKX, NF1, IFT88, EXO1,
PKD2L1, FGF23, EGF, MIR15A, KRT6B, MIF, TGFA, MIR133B, FSD1L, FSHR, MIR143, CALD1, REN, AIMP2, PIGR, EGFR, ADCY6, POLDIP2, AHSA1, GLIS2, ESR1, HAGH, CREB1, STAT3, PTGER2,
SFRP4, VPS51, TBPL1, ITGA6, CXCR2, BRD2, MYC, MIR199B, ADD1
